hydrogen peroxide
Homo sapiens, DSigDB

Evidence: text mining of abstracts

Genes named with it (188):
- ABCA1: PMID 22525239, 23811287, 22837729, 24268164, 20148353, 22835533
- ACHE: PMID 20466502, 23880419, 24461494, 24555652, 20411202, 23941108
- ACKR5: PMID 24497637, 20864551, 24184481, 22772591, 24597831, 24611104
- ACO1: PMID 22536190, 23385100, 24601712, 21517855, 21439941, 21690482
- ACP1 (acid phosphatase 1): PMID 23300686, 22894498, 24450625, 21913686, 22387618, 23849863
- AGT: PMID 19917877, 23523715, 20508664, 24862547, 24877125, 24049645
- AKR1B1: PMID 22098335, 22165294, 22219300, 23458199, 19802001, 24991118
- ALB: PMID 22050123, 20713407, 20580803, 20116799, 24780433, 19822138
- ALOX5: PMID 23028904, 24498359, 24498359, 24906007, 24906007, 22129883
- APEX1: PMID 22344342, 23934858, 21159517, 22737848, 20574842, 21291352
- APP: PMID 23941810, 20953732, 20109544, 22385218, 20398356, 23613819
- ATM: PMID 24966912, 20506465, 24682951, 24585969, 22781141, 23752274
- ATP1B1: PMID 22356282, 22563051, 21930243, 20157834, 23394445, 20541016
- ATP8A2: PMID 25057089, 23722165, 21250997, 23799069, 24612220, 22709375
- AURKB: PMID 20204729, 22301130, 22897836, 22514699, 23958636, 22145318
- BBS9: PMID 24250602, 22035048, 24959399, 22320087, 23744878, 24482770
- BCL2: PMID 20813162, 22506404, 22905226, 24129924, 21234328, 23468120
- BCL2L1: PMID 19690919, 22281782, 23717124, 23379788, 23735887, 23626851
- BDNF-AS: PMID 20203419, 22252786, 20145658, 23535373, 24392651, 23963508
- BTF3P11: PMID 20636730, 23756197, 20098717, 20609907, 21486114, 19897710
- CASP3: PMID 22237279, 23315290, 21485078, 21786225, 23533594, 23227799
- CASP8: PMID 23239672, 21691071, 21822440, 22916222, 22183915, 21244577
- CASP9: PMID 22311472, 22281292, 22476097, 22692000, 21691071, 22281782
- CAV3: PMID 22931092, 22129993, 22129993, 20353820, 22313602, 22593444
- CBL: PMID 22445850, 24133452, 22609424, 22155455, 22473776, 19903700
- CBX8: PMID 24521925, 20872049, 21294074, 21496226, 22120495, 24099680
- CDKN2A: PMID 23258266, 23358854, 21703241, 22935696, 19656587, 19656587
- CDT1: PMID 24524999, 21854820, 21211512, 22922974, 21870505, 21427983
- CEACAM1: PMID 24582253, 20636730, 23345973, 22173791, 22343003, 22683865
- CFB: PMID 24684342, 23746165, 24016042, 24983689, 24615505, 24959680
- COX8C: PMID 20843348, 22013582, 20600440, 22690149, 23441213, 21601577
- CP: PMID 23444976, 25069233, 24383075, 24274271, 21056572, 21143355
- CSF2RA: PMID 22359427, 21198361, 21371039, 21418352, 21543785, 20831906
- CSN2: PMID 22807152, 21834713, 19994860, 23300541, 23572751, 20968068
- CSPG4: PMID 22285500, 22285500, 19769463, 19769463, 24681209, 24681209
- CXCR1: PMID 23962300, 23860776, 24001310, 23331076, 24998636, 22250002
- CXXC1: PMID 24247243, 22492090, 22973095, 23345973, 21127923, 20504883
- CYBB: PMID 24440277, 22924737, 22529530, 21415386, 21186346, 23391428
- CYCS: PMID 19347266, 25057089, 19941863, 21297919, 21625690, 21795816
- CYGB: PMID 20429613, 23586998, 22112829, 21224051, 20650335, 20498847
- CYLD: PMID 20441953, 24402868, 20978637, 20619794, 22898661, 21035658
- CYP2B6: PMID 23586998, 21975564, 20466502, 21723336, 23135387, 20140449
- CYP2C8: PMID 24175479, 22852852, 24386519, 24386519, 23798569, 21068195
- DDR2: PMID 21524945, 21912606, 23391216, 21258655, 24128416, 22357341
- DECR1: PMID 22485188, 21798213, 23394834, 20498847, 21726052, 24885079
- DHDDS: PMID 21176282, 24760474, 24627242, 22934079, 21827638, 21599019
- DHFR: PMID 21910035, 23821548, 23887854, 23068094, 23321474, 20142804
- DIANPH: PMID 21725595, 22172526, 23457483, 20686488, 23828126, 21503956
- DNER: PMID 22803588, 21245564, 20362322, 21428282, 24267334, 20384170
- DSTN: PMID 23793372, 22928053, 23174119, 21910476, 23998805, 20536427
- DUOX2: PMID 21183538, 24423310, 23121369, 20085766, 22581366, 21146788
- EDN1: PMID 20160653, 20160653, 22854169, 22854169, 22546323, 24145084
- EGF: PMID 21853092, 20208549, 20300111, 22894498, 21254838, 20361787
- EGFR: PMID 21853092, 19996095, 21258655, 21557328, 22325070, 19855084
- EPHB2: PMID 24219321, 23416363, 24107539, 21884275, 23363601, 20962025
- EREG: PMID 21246623, 20721280, 22258160, 20441959, 22626463, 21262307
- F3: PMID 24155020, 24682218, 21465633, 24036104, 21234401, 22529290
- F9: PMID 20609247, 24912033, 22242003, 20942652, 24162933, 22943886
- FAM20C (FAM20C golgi associated secretory pathway kinase): PMID 22148503, 24397487, 23917884, 22139901, 24528134, 24349203
- FOXO3: PMID 23665396, 23920411, 21712344, 21303257, 20716932, 21562855
- GCK: PMID 23806145, 24785462, 24785462, 21921941, 23836898, 22387981
- GCLM (glutamate-cysteine ligase modifier subunit): PMID 22229505, 22824862, 20376563, 20637195, 23115947, 22473776
- GLI2: PMID 23658745, 21561032, 20467072, 24664431, 22648628, 23533689
- GLRX: PMID 23624334, 21222452, 21995976, 23071722, 21910476, 20547138
- GLUD1 (glutamate dehydrogenase 1): PMID 24121716, 23690038, 22041456, 23479756, 21077901, 21831349
- GPX1: PMID 20595264, 22504028, 23422539, 20558008, 21369624, 22500085
- GPX3: PMID 24631040, 24631040, 22017790, 22017790, 20145245, 23683934
- GSTK1: PMID 22496785, 20031254, 19629404, 22728208, 22772591, 21428697
- H2AX: PMID 24682951, 20198334, 22222994, 22972498, 22793503, 22290195
- HBB: PMID 21446417, 21505813, 22218737, 20435460, 24531519, 22205867
- HEBP1: PMID 20497715, 19934254, 21159318, 24473170, 23849864, 23747930
- HIF1A: PMID 20136501, 24631040, 23838831, 24556689, 20393586, 23591990
- HMOX1: PMID 22093310, 22093310, 23739569, 23739569, 21858842, 21473831
- HPD: PMID 22285500, 22379857, 23952052, 23391732, 21303842, 24769213
- HSD11B1: PMID 22119480, 22367245, 22442701, 21547497, 21938206, 22710566
- HSD17B6: PMID 22485188, 21678484, 21795810, 21168410, 24534581, 20823527
- HSPA4: PMID 21467649, 20540562, 24498968, 23399534, 22369044, 24634180
- HSPB2: PMID 22710901, 22383348, 22383348, 20145959, 20298122, 24465817
- ICAM1: PMID 22907301, 22907301, 19923797, 22313677, 22313677, 21316345
- IGFBP1: PMID 22982320, 20307585, 20629187, 21785846, 21325617, 20100838
- IL10: PMID 22184416, 20629187, 20095811, 23487396, 21913862, 21913862
- IL1B (interleukin 1 beta): PMID 20452462, 21913862, 20299457, 20370563, 22861189, 20515822
- IL4: PMID 23000065, 23000065, 25049724, 21057930, 22551050, 22551050
- IL5: PMID 22985061, 21376036, 23733053, 23396597, 22515395, 22515395
- IL6: PMID 21075381, 24080355, 20804645, 20804645, 23170847, 22574892
- INS: PMID 21498011, 19800636, 22907301, 20168999, 20607489, 24199633
- IRF6: PMID 22089203, 21726196, 22658821, 20627025, 22496751, 21602605
- ISYNA1: PMID 21355299, 20437156, 22995181, 22514549, 20091802, 22546323
- KAT5: PMID 22157813, 21655055, 21655055, 24499853, 23376056, 21885148
- KCNJ3: PMID 21624627, 20932545, 23369258, 24218864, 21968123, 23298638
- KEAP1: PMID 23830626, 23766854, 23766854, 20061377, 20498371, 22736614
- LDHA (lactate dehydrogenase A): PMID 21717992, 20198300, 20091885, 20206218, 21786225, 21320598
- LEP: PMID 22349193, 22444524, 19857961, 24148479, 21924513, 19903700
- LNPEP (leucyl and cystinyl aminopeptidase): PMID 20692226, 20802034, 19844802, 20608985, 23517286, 25028425
- LOX: PMID 21295021, 20418892, 21300551, 23064455, 22923173, 21081663
- LPO: PMID 21621190, 24440264, 20591411, 21148198, 22550873, 24049667
- LYZ: PMID 23252580, 20591411, 23858716, 23782759, 19788926, 23660694
- MAOB (monoamine oxidase B): PMID 21359973, 20725780, 20725780, 20073575, 20073575, 20073575
- MAP3K5: PMID 23443157, 22902630, 20132795, 21725208, 21725208, 23123190
- MAPK3: PMID 24219321, 24049114, 21258655, 21665374, 21901307, 23363601
- MEOX2: PMID 21415386, 21067819, 24013762, 23746981, 19843513, 21194376
- MMP1: PMID 24602819, 23717116, 22609779, 22146720, 24116275, 24116275
- MMP2: PMID 20226157, 22571397, 23576339, 23576339, 20872792, 23665313
- MMP9: PMID 22466571, 22466571, 20305574, 23751409, 21749277, 23313798
- MPO: PMID 22485188, 20463026, 20163499, 23040371, 23227506, 21548628
- MTOR: PMID 24551796, 21937645, 21568883, 22955948, 23711700, 24624206
- MTR: PMID 20927041, 21544565, 23517928, 22895517, 20176000, 21280082
- MYC: PMID 23097078, 21898471, 20566667, 20807804, 21242306, 23486104
- NACC1: PMID 22238623, 24096013, 20609247, 21937009, 21452000, 24802041
- NDUFA5: PMID 24239962, 20498876, 20422392, 22265880, 24936380, 21168410
- NFKB1 (nuclear factor kappa B subunit 1): PMID 22506404, 20039104, 23724454, 20510620, 20376563, 20299457
- NFKB2: PMID 21126167, 20140898, 22648628, 22227007, 20944094, 22694979
- NGF: PMID 24198727, 21968016, 20528766, 24791333, 19787459, 20495008
- NLRP1: PMID 22543018, 20404534, 22923263, 21303842, 24045017, 22345491
- NONO: PMID 22629192, 21726196, 24406688, 21782974, 23193159, 20622494
- NOX4: PMID 21415386, 24205282, 22032647, 23261430, 22580379, 22281399
- NPHS1: PMID 21442952, 21918781, 21665458, 21410852, 20351115, 20351115
- NR4A3: PMID 23380363, 21411940, 23274940, 20875924, 20351442, 20371942
- NSG1: PMID 21284033, 22119379, 21467636, 22922974, 21376036, 23088254
- OPTN: PMID 21179406, 24080355, 23255235, 20845069, 22268462, 22574892
- P4HB: PMID 20095866, 21215271, 21145486, 20486761, 21994946, 21778060
- PARK7: PMID 22983063, 24920663, 24681255, 22847454, 22847454, 22492997
- PARP2: PMID 20100566, 20157251, 22122466, 22281782, 20599452, 24334253
- PCNA: PMID 23680657, 23036453, 22262406, 24554767, 19923797, 20872792
- PDX1: PMID 24846142, 22757651, 23859332, 22430143, 22219300, 23863625
- PDXP: PMID 21316590, 21818754, 20977338, 20977338, 20969484, 22302711
- PGP: PMID 23020271, 20796252, 21777646, 23544670, 24899612, 24083712
- PHETA1: PMID 22782250, 22112274, 20138108, 23202943, 19910187, 22219685
- PLAU: PMID 20453258, 20061379, 23235459, 23235459, 24415130, 24415130
- PLXNA3 (plexin A3): PMID 22414988, 20813024, 20024994, 20349723, 24673418, 20835488
- PNPLA3: PMID 20309950, 24661945, 22439679, 22550140, 21748436, 22220562
- POLD4: PMID 24090642, 22902630, 22310390, 22961803, 20833869, 23022513
- POMC: PMID 23358158, 22775473, 20500899, 23595363, 21778545, 22987339
- PON2: PMID 23444976, 22157813, 21655055, 24499853, 20553191, 23376056
- PPARG (peroxisome proliferator activated receptor gamma): PMID 22569265, 20811045, 24440277, 22246225, 20383327, 20383327
- PRDX1: PMID 19961951, 21818754, 24282412, 23830624, 20627953, 20977338
- PRDX2: PMID 21707094, 20858569, 22369044, 22902630, 20568815, 20600005
- PRDX4: PMID 21057456, 20627953, 24098506, 21674491, 21145486, 21145486
- PRDX5: PMID 23422539, 21283738, 21266044, 23676086, 22363380, 21030914
- PRG4: PMID 23422539, 23625367, 24049667, 21511237, 22968041, 21880720
- PRRT2: PMID 22273755, 22927426, 20132833, 22217149, 21814770, 24211614
- PRSS3: PMID 23808688, 22519706, 20513480, 22451080, 22496510, 21473831
- PTGS1: PMID 21130068, 21130068, 24588327, 21421123, 21421123, 22942274
- PTK2B: PMID 21258655, 23299406, 23485815, 23533505, 23068094, 21303257
- PVALB: PMID 22648418, 20299202, 20457010, 22097860, 21115278, 24279516
- RAC1: PMID 20811045, 23629967, 22927426, 23190902, 23744565, 22153388
- REEP5: PMID 21489969, 23774439, 22161238, 22088275, 21814799, 23421826
- REG3A: PMID 21410566, 23525001, 24563858, 22344694, 22421104, 20883086
- REXO1L1P: PMID 20648641, 21720005, 19815691, 21562512, 22301165, 22144773
- RHO: PMID 24459874, 20811045, 22138557, 22880027, 23434654, 21708101
- RNASEH2A: PMID 24247243, 22281292, 23318726, 21881592, 20511593, 20511593
- ROCK1 (Rho associated coiled-coil containing protein kinase 1): PMID 23542712, 23895973, 23485583, 20118678, 20016205, 21354995
- ROS1 (ROS proto-oncogene 1, receptor tyrosine kinase): PMID 22946840, 21125123, 21365751, 22318488, 21264884, 21628131
- RUNX2: PMID 24122962, 19950203, 23044769, 22173791, 22343003, 23241403
- SCD: PMID 21720005, 24520120, 20093477, 23378376, 22174904, 24201307
- SERPINB2: PMID 20136501, 20136501, 23602247, 21515304, 21833471, 21421657
- SETD2: PMID 22569265, 22921415, 20136501, 22484908, 23533643, 23061474
- SGSM3: PMID 22790021, 20453258, 21665374, 23213349, 24255738, 23702246
- SHBG: PMID 24246127, 21397351, 22304623, 20025955, 23199733, 21324548
- SIRT1: PMID 23859249, 21284033, 22119379, 22628222, 21376036, 24486147
- SLC25A20: PMID 21287782, 20580803, 23847785, 22355261, 21115647, 21674491
- SLC26A1 (solute carrier family 26 member 1): PMID 21262107, 24009839, 20809391, 24512128, 20933534, 22363231
- SLC7A1: PMID 24887508, 20520822, 23297625, 24524999, 19897569, 23073768
- SNRPB: PMID 20962404, 21114116, 23832802, 23369352, 23142056, 22429623
- SOD1: PMID 25095843, 24089629, 23919400, 22806788, 23605642, 22214152
- SOD2: PMID 22953954, 20060889, 23727323, 23016763, 20383327, 22723845
- SPARC: PMID 19651121, 20568964, 23111339, 20171158, 20384132, 23646926
- ST3GAL4: PMID 25050255, 22642125, 23173687, 23828126, 23061885, 21350934
- STAT3 (signal transducer and activator of transcription 3): PMID 20962592, 23483946, 23379788, 22486405, 24779911, 22431190
- TAOK1: PMID 22089203, 24024170, 20845069, 21527545, 23059190, 22330065
- TAS2R62P: PMID 22672879, 22396662, 21081169, 23202440, 22588007, 22967556
- TCOF1: PMID 22044621, 22487794, 23326372, 23326372, 22985061, 23776642
- TLR4: PMID 20927041, 20927041, 22443450, 22443450, 20848204, 23933366
- TNF: PMID 21121688, 23849865, 21255447, 20452462, 23305976, 23573152
- TP53 (tumor protein p53): PMID 21797208, 23227799, 23816877, 21654327, 21210663, 22119379
- TRAPPC9: PMID 21392960, 20675119, 22532060, 22609587, 23262021, 24240381
- TRPM2: PMID 20204729, 21616534, 20194125, 22476097, 20646759, 22493272
- TRPV6: PMID 24201128, 23676352, 24951443, 20361327, 21225279, 21665322
- TSC1: PMID 23047606, 22550866, 20100838, 22348305, 25032863, 20964819
- TXN: PMID 20463026, 20977338, 21674797, 20304799, 21104173, 21978604
- TYR: PMID 22342555, 24837973, 21255087, 22711806, 24079188, 20552645
- TYRP1: PMID 22558065, 21256957, 24033376, 24951888, 21636972, 22475023
- UBL4A: PMID 23252580, 21995976, 20433247, 21077901, 21831349, 21506885
- VCAM1: PMID 23788131, 22313677, 22313677, 21536098, 23934705, 19716319
- VEGFA (vascular endothelial growth factor A): PMID 24387092, 20811045, 23589874, 20159686, 21351059, 20142849
- WDTC1: PMID 24612220, 21039274, 20009008, 24557940, 24191052, 22856135
- XDH: PMID 20513060, 23819009, 24414333, 23173926, 23214194, 20211247
- YAP1: PMID 24669223, 23586517, 23745603, 23776642, 21476607, 21139140
